chitin deacetylase activity
Schizosaccharomyces pombe, Gene Ontology annotations

Catalysis of the reaction: chitin + H2O = chitosan + acetate.

Identifier: GO:0004099
Parent terms: is a hydrolase activity, acting on carbon-nitrogen (but not peptide) bonds, in linear amides; is a deacetylase activity
Aspect: molecular function
Evidence codes: NAS non-traceable author statement

Genes annotated directly (1):
- cda1 (chitin deacetylase Cda1): enables, NAS
